Organism: Homo sapiens
Source: miEAA, GO Annotations indirect mature

microRNAs (104):
hsa-miR-106a-5p hsa-miR-106b-5p hsa-miR-1262 hsa-miR-142-3p hsa-miR-150-5p hsa-miR-15a-5p hsa-miR-15b-5p hsa-miR-16-5p hsa-miR-17-5p hsa-miR-186-3p hsa-miR-193b-5p hsa-miR-195-5p hsa-miR-196a-5p hsa-miR-203b-3p hsa-miR-208a-5p hsa-miR-208b-5p hsa-miR-20a-5p hsa-miR-20b-3p hsa-miR-20b-5p hsa-miR-21-5p hsa-miR-214-3p hsa-miR-221-3p hsa-miR-26b-5p hsa-miR-302a-3p hsa-miR-302b-3p
hsa-miR-302c-3p hsa-miR-302d-3p hsa-miR-302e hsa-miR-30a-5p hsa-miR-3137 hsa-miR-3170 hsa-miR-323a-3p hsa-miR-335-5p hsa-miR-33a-5p hsa-miR-33b-5p hsa-miR-3619-5p hsa-miR-3655 hsa-miR-3672 hsa-miR-3686 hsa-miR-372-3p hsa-miR-373-3p hsa-miR-374b-3p hsa-miR-3934-5p hsa-miR-424-5p hsa-miR-4255 hsa-miR-4274 hsa-miR-4435 hsa-miR-4474-3p hsa-miR-4496 hsa-miR-4504
hsa-miR-4519 hsa-miR-4524a-5p hsa-miR-4524b-5p hsa-miR-4659a-3p hsa-miR-4659b-3p hsa-miR-4701-3p hsa-miR-4731-5p hsa-miR-4778-3p hsa-miR-4778-5p hsa-miR-4793-3p hsa-miR-493-5p hsa-miR-497-5p hsa-miR-503-5p hsa-miR-505-3p hsa-miR-512-3p hsa-miR-519d-3p hsa-miR-520a-3p hsa-miR-520b-3p hsa-miR-520c-3p hsa-miR-520d-3p hsa-miR-520e-3p hsa-miR-526b-3p hsa-miR-543 hsa-miR-548az-5p hsa-miR-548t-5p
hsa-miR-552-3p hsa-miR-5586-3p hsa-miR-5589-5p hsa-miR-5689 hsa-miR-578 hsa-miR-646 hsa-miR-651-3p hsa-miR-661 hsa-miR-663b hsa-miR-6736-5p hsa-miR-6742-3p hsa-miR-6776-5p hsa-miR-6778-3p hsa-miR-6780b-3p hsa-miR-6838-5p hsa-miR-6855-5p hsa-miR-6864-3p hsa-miR-6875-3p hsa-miR-6886-3p hsa-miR-7108-5p hsa-miR-7151-3p hsa-miR-7155-5p hsa-miR-761 hsa-miR-7705 hsa-miR-873-3p
hsa-miR-9-5p hsa-miR-92a-3p hsa-miR-93-5p hsa-miR-938

microRNA set: negative regulation of T-helper 2 cell differentiation (GO:0045629)
